microRNA set: Slc25a44
Species: Mus musculus
Database: miEAA, NPInter mature

microRNAs (4):
- mmu-miR-151-3p
- mmu-miR-16-1-3p
- mmu-miR-195a-5p
- mmu-miR-466l-3p
